# PMC4739772-elife-09594-supp5.xlsx-Genes up-down-Unnamed 1

Organism: Homo sapiens
Source: Enrichr library Rummagene signatures
Set type: gene sets mined from supplementary tables of open-access papers
Resource: https://rummagene.com/

Labelled up (166):
ABCC9, ACOD1, ACSBG1, ACSS1, ACTN2, ACTN3, ADA, AKAP6, AKR1C1, AKR1C2, AKR1C3, AKR1C4, AMDHD1, ANKRD1, ANPEP, AOC1, ARL6IP4, ATG10, B3GALT2, B4GALT1, BRINP1, CA4, CABP1, CABP2, CACNA1B,
CALCRL, CAPN1, CAPN3, CAPN8, CARD9, CARNS1, CD40, CES2, CES5A, CFAP184, CLEC2L, CRYBB1, CRYBB2, CRYGB, CRYGD, CRYZ, CTRB1, CTRB2, CYP2A13, CYP2A6, CYP2A7, CYP2U1, CYP4B1, DMBT1, DMD,
DNAH10, DNAH5, DNAH8, DPH6, DPYSL4, DTX3L, ENTREP3, ETNPPL, EXOC6, FOS, FREM3, G2E3, GAA, GAL3ST2, GATD3, GIMAP1, GIMAP4, GIMAP7, GIN1, GLUL, GMPR, HINT2, HOGA1, HPDL, HYCC1,
IDH3G, INVS, KBTBD12, KCNA1, KCNK10, KLF4, KLHL3, L1TD1, LIN52, LRRCC1, MALT1, MANSC4, MAP1B, MEDAG, MICAL2, MIP, MT-ATP6, MT-CO1, MT-ND1, MYBPC1, MYBPC2, MYH2, MYH3, MYH7, MYO18B,
MYOM1, MYOM2, MYOZ2, MYPN, NAIP, NEB, NEFM, NLRP12, NNMT, NR4A1, NRAP, NTMT2, NYNRIN, OBSL1, OSGEPL1, PDCL3, PDE4DIP, PEG10, PFKM, PGAM2, PRKAA2, PTPN18, PTPN9, PTPRQ, PTX4,
RAB3C, RIPOR1, RPL3, RTL1, RYR1, RYR3, SACS, SCN1A, SCN3A, SCN4B, SELENOP, SIRAL2, SLC1A1, SLC52A3, SLC6A6, SLC9A2, SNCG, SNRNP25, SPEG, SPTB, SULT1A1, SULT1A2, SULT1A3, SULT1A4, SULT1B1,
SULT1C3, SULT1C4, SUSD2, SYNM, SYT2, SYTL1, TMEM182, TNNC2, TRDN, TRIM21, TSSK6, TTN, TYR, USP13, VRK2, ZBED4

Study: PMC4739772
